endocytosis: decreased rate
Saccharomyces cerevisiae S288C, Saccharomyces Genome Database phenotype annotations

The uptake and delivery of external materials or membrane constituents by the invagination of a small region of the plasma membrane to form a new membrane-bounded vesicle.

Child terms with annotated genes: endocytosis: decreased rate (methionine) (1)

Genes whose perturbation gives this phenotype (7):
- ARC35 (Arc35p): conditional, classical genetics, permissive temperature (24°C), significantly impaired internalization of alpha factor PMID:10749918
- ARP2 (actin-related protein 2): conditional, classical genetics, permissive temperature (24°C), reduced rate of alpha factor internalization PMID:10749918
- HAL5 (protein kinase HAL5): null, classical genetics PMID:32191698
- LSP1 (lipid-binding protein LSP1): null, classical genetics PMID:16496001
- PIL1 (lipid-binding protein PIL1): null, classical genetics PMID:16496001
- PMP3 (Pmp3p): null, classical genetics, delay in fluid-phase endocytosis, as assayed using FM4-64 PMID:26303201
- SAT4 (serine/threonine protein kinase SAT4): null, classical genetics PMID:32191698
